# cervical mucosa

Organism: Homo sapiens
Source: Enrichr library Tissue Protein Expression from ProteomicsDB
Set type: proteins with high abundance in a cell line or tissue by mass spectrometry
Resource: https://www.proteomicsdb.org/

Genes (301):
MIDN, ULBP1, SLC4A10, PHTF2, IL4, FBXO15, MIER2, SCGB2A1, B3GALT2, SPRR1A, GFI1, ZDHHC12, ZNF726P1, PRLH, CXorf58, RNF26, C1orf216, ZNF585B, EVI2A, KCNA10, ITGB3BP, TMEM242, DEFA4, KRT13, H3-5,
YY2, MUC16, BATF3, FCRL3, SEMG1, KRTAP8-1, L3MBTL4, CFAP92, SH2D6, MEI1, EPS8L1, RAB26, SPATA24, LHFPL3, PRELID3A, KLHL18, XRCC2, CISH, PPP1R2P1, CYP11B1, ANKRD9, KLHL5, SAT1, TAFA2, NPBWR2,
OR8I2, PRKAG3, SLC46A1, SLC28A2, LYPD3, GATA5, MMP24, OAZ1, BACH2, PBOV1, CTAG1A, IFI27L2, USHBP1, ZFP82, TAS1R1, BATF2, PCDHGB1, CABP4, SFTA3, NLRP3, TACR3, SPRR2A, SPRR2F, ARL4C, RFPL1,
ARK2C, SPINK5, FGF21, MRPL55, ATP5MC1, TMPRSS11E, PTCRA, DUSP10, CARINH, PDGFC, ZNF669, PCDH11Y, MAGEA11, TFF3, JDP2, PPP3R2, TMPRSS11D, RBM46, ALMS1P1, DTX4, DUSP13B, SHD, CD177, SYT13, ZNF232,
SEMG2, IL2RB, TGM3, ZNF563, ARTN, TMEM225, CDH24, ZNF75D, PCDH10, CIMIP1, CIMAP1D, SNURFL, GPR156, TMEM184A, SERPINB3, KRT37, TNFRSF25, SFRP4, POFUT3, TMEM74, SERPINB4, BMERB1, SLC38A12, JPH3, DDIT3,
OSGIN1, CSRNP2, ZSCAN20, CACNA1E, ZNF471, LORICRIN, SULT6B1, NKX3-1, STARD6, PRSS16, RGS8, SPRN, E2F3, FOLR1, CENPL, SLC47A2, MAGEB6, GPR149, RBFOX3, ZBTB35, NLRP5, KLK3, GDNF, ALS2, MAGEE2,
TMEM185A, TCEAL7, ZNF182, CMKLR2, ISM1, CNTF, PP2D1, TMEM202, NXF3, SPATA12, ZNF440, ZNF791, TPSG1, ZNF189, TBX21, RETN, DUS4L, SRRD, SKAP2, ARHGEF38, PAEP, TMEM266, C11orf71, TMEM86A, FAT2,
FBXO8, SHOX2, MFSD6L, AREG, SOCS3, ROM1, SCGB1D2, CCL8, RTL8B, TCF19, SIGLEC12, ATXN7L2, SLC45A2, TYRP1, SRRM3, TNF, ZNRF3, TAFA1, STOML1, TAS1R3, GRIP2, TEX47, KCNK13, PNPLA3, NR1H2,
LRFN3, SIGLEC15, KCNRG, RORB, MCF2L2, WFDC2, DIRAS2, ZNF329, SPRR2D, AMIGO1, HRCT1, MUC5AC, APCDD1L, SPRR1B, EFCAB11, SERF1A, SPRR3, GABRA3, LRFN5, INSIG1, RNF133, IVL, SLURP1, SLC66A1LP, RXFP3,
ZNRF4, CXorf49, OVGP1, TIMM23B, SIX2, CLEC2L, CRNN, ANKRD13C, SBK2, PABIR3, CDA, NBPF1, MYB, GSC2, IFNGR2, SERPINA10, ANP32D, PRTG, SNCB, EID2B, KRT6C, PPP1R42, RAPGEF6, PET117, SPRED3,
CFAP96, TMEFF1, NT5M, KRT40, ANKRD16, TUBE1, SBSN, RASGRP4, PCDHGA4, DAZAP2, SERPINB13, NPSR1, DEPDC4, KLK13, CLEC12B, DPPA3, THAP8, OR10G6, MORN1, HES6, BMP4, RNF222, SLC10A7, KRT4, LY6D,
EIF4E1B, NEIL3, WSB2, ZBED11, APAF1, WDR5B, A2ML1, CLDN9, DZANK1, TMEM106C, BHLHE22, RASGEF1C, DSG3, TMEM218, FEM1C, RRP36, TTC32, ZBED3, CYP4Z1, WNT8A, PEX7, LMX1B, KLK15, F2RL3, DNAJC14,
SRY
